microRNA set: regulation of neural retina development (GO:0061074)
Species: Homo sapiens
Database: miEAA, GO Annotations indirect mature

microRNAs (68):
hsa-miR-6758-5p, hsa-miR-6133, hsa-miR-4525, hsa-miR-1321, hsa-miR-6748-3p, hsa-miR-1275, hsa-miR-6825-5p, hsa-miR-4665-5p, hsa-miR-7-1-3p, hsa-miR-5196-5p, hsa-miR-302c-5p, hsa-miR-7106-5p, hsa-miR-4510, hsa-miR-495-3p, hsa-miR-4313, hsa-miR-4433a-3p, hsa-miR-6873-5p, hsa-miR-4271, hsa-miR-7-2-3p, hsa-miR-3943, hsa-miR-552-5p, hsa-miR-6129, hsa-miR-4745-5p, hsa-miR-625-5p, hsa-miR-4481,
hsa-miR-296-5p, hsa-miR-4747-5p, hsa-miR-130a-3p, hsa-miR-6125, hsa-miR-339-5p, hsa-miR-6130, hsa-miR-6780b-5p, hsa-miR-125a-5p, hsa-miR-2276-5p, hsa-miR-30c-5p, hsa-miR-4433b-3p, hsa-miR-5688, hsa-miR-345-3p, hsa-miR-5010-5p, hsa-miR-1225-3p, hsa-miR-3679-3p, hsa-miR-4472, hsa-miR-4725-3p, hsa-miR-4756-5p, hsa-miR-766-3p, hsa-miR-1296-3p, hsa-miR-4779, hsa-miR-642a-5p, hsa-miR-30b-5p, hsa-miR-4723-5p,
hsa-miR-765, hsa-miR-5584-3p, hsa-miR-6870-5p, hsa-miR-5698, hsa-miR-4428, hsa-miR-665, hsa-miR-4447, hsa-miR-10a-3p, hsa-miR-7111-5p, hsa-miR-6127, hsa-miR-4446-5p, hsa-miR-1203, hsa-miR-4533, hsa-miR-4743-5p, hsa-miR-4739, hsa-miR-3925-3p, hsa-miR-6892-3p, hsa-miR-6783-5p
